urea transmembrane transporter activity
Candida albicans SC5314, Gene Ontology annotations

Enables the transfer of urea from one side of a membrane to the other. Urea is the water soluble compound H2N-CO-NH2.

Identifier: GO:0015204
Parent terms: is a transmembrane transporter activity
Aspect: molecular function
Evidence codes: IBA biological aspect of ancestor; IEA electronic annotation; ISO sequence orthology

Genes annotated directly (1):
- DUR3 (Dur3p): enables, ISO PMID:20884691; IBA

Genes annotated directly: enables, IEA; IBA (4):
- DUR4 (Dur4p)
- DUR32 (Dur32p)
- DUR35 (Dur35p)
- DUR7 (Dur7p)
